# flii

Organism: Homo sapiens
Source: Harmonizome dataset GeneRIF Biological Term Annotations
Set type: biological term
Association: gene-biological term associations from literature-supported statements describing functions of genes
Measurement: association by literature curation

flightless I homolog (Drosophila). This gene encodes a protein with a gelsolin-like actin binding domain and an N-terminal leucine-rich repeat-protein protein interaction domain. The protein is similar to a Drosophila protein involved in early embryogenesis and the structural organization of indirect flight muscle. The gene is located within the Smith-Magenis syndrome region on chromosome 17. [provided by RefSeq, Jul 2008] (NCBI Entrez Gene Database, 2314)

Genes (6):
SGK3, DAAM1, FLI1, DIAPH1, FLII, MLXIPL
